microRNA set: prostaglandin biosynthetic process
Species: Homo sapiens
Database: miEAA, miRPathDB GO Biological process mature

microRNAs (3):
- hsa-miR-125a-5p
- hsa-miR-146a-5p
- hsa-miR-199a-5p
